Organism: Candida albicans SC5314
Source: Candida Genome Database phenotype annotations

Genes whose perturbation gives this phenotype (3):
- PMT1 (dolichyl-phosphate-mannose-protein mannosyltransferase): null, heterozygous diploid, classical genetics PMID:9694829
- PMT6 (dolichyl-phosphate-mannose-protein mannosyltransferase): null, homozygous diploid, classical genetics PMID:10809683
- SEC20 (Sec20p): repressible, heterozygous diploid, classical genetics PMID:11114899

Phenotype: resistance to chemicals: normal (clotrimazole)
Parent terms: is a resistance to chemicals: normal
